# labellar taste bristle mechanosensory neuron

Organism: Drosophila melanogaster
Source: FlyBase phenotype annotations (phenotypic class, or the anatomical structure affected)

Mechanosensory neuron that extends its sensory dendrite into a single labellar taste bristle and has its soma with the gustatory receptor neurons and support cells of the same bristle (Montell, 2021). It follows the labial nerve and joins the maxillary-labial nerve to enter the brain, terminating in the subesophageal zone (Eichler et al., 2024). There is one of these per labellar taste bristle (around 30-40 per side) (Eichler et al., 2024).

Genes whose perturbation gives this phenotype (1):
- nompC (no mechanoreceptor potential C): nompC<3> (conditional) PMID:31131327

Identifier: FBbt:00048514
Synonyms: BM-Taste; BM-Taste neuron; labellar hMSN; labellar taste bristle mechanosensitive neuron; labellar taste hair mechanosensory neuron; labial taste bristle mechanosensitive neuron
Parent terms: is a labellar taste bristle sensory neuron; is a mechanosensory neuron of adult head bristle; is a mechanosensory neuron of labellum; part of adult peripheral nervous system
